thiamine diphosphate biosynthetic process
Xenopus laevis, Gene Ontology annotations

The chemical reactions and pathways resulting in the formation of thiamine diphosphate, a derivative of thiamine (vitamin B1) which acts as a coenzyme in a range of processes including the Krebs cycle.

Identifier: GO:0009229
Synonyms: thiamin diphosphate biosynthetic process; thiamin pyrophosphate biosynthesis; thiamin pyrophosphate biosynthetic process; thiamine diphosphate anabolism; thiamine diphosphate biosynthesis; thiamine diphosphate formation
Parent terms: is a thiamine diphosphate metabolic process; is a thiamine-containing compound biosynthetic process; is a organophosphate biosynthetic process
Aspect: biological process
Evidence codes: IEA electronic annotation

Genes annotated directly (1):
- tpk1.L (thiamin pyrophosphokinase 1 L homeolog): acts upstream of or within, IEA
